Organism: Homo sapiens
Source: Probes & Drugs

Targets (7):
- IMPA1 (inositol monophosphatase 1): biochemical pActivity 4.55
- POLB (DNA polymerase beta): biochemical pActivity 4.15
- KLF5 (KLF transcription factor 5): cellular pActivity 6.96
- NPSR1 (neuropeptide S receptor 1): biochemical pActivity 4.9
- KDM4E (lysine demethylase 4E): biochemical pActivity 4.85
- RORC (RAR related orphan receptor C): biochemical pActivity 6.6
- RXFP1 (relaxin family peptide receptor 1): biochemical pActivity 4.4

Compound: WAY-637061
